PMC4496176-oncotarget-06-8687-s002.xls-prostate up-regulated-Unnamed 29
Homo sapiens, Enrichr library Rummagene signatures

Study: PMC4496176
Set type: gene sets mined from supplementary tables of open-access papers
Resource: https://rummagene.com/

Labelled up (131):
AAAS, ACIN1, ALYREF, CASC3, CLNS1A, DDX20, EEF1A1, EEF1A1P5, EEF1A2, EIF1, EIF1AX, EIF1AY, EIF1B, EIF2B1, EIF2B2, EIF2B3, EIF2B4, EIF2B5, EIF2S1, EIF2S2, EIF2S3, EIF2S3B, EIF3A, EIF3B, EIF3C,
EIF3CL, EIF3D, EIF3F, EIF3G, EIF3I, EIF3J, EIF4A1, EIF4A2, EIF4A3, EIF4B, EIF4E, EIF4E2, EIF4EBP1, EIF4G1, EIF4G2, EIF4G3, EIF5, EIF5B, ELAC1, ELAC2, GEMIN4, GEMIN5, GEMIN6, GEMIN7, GEMIN8,
KPNB1, MAGOH, MAGOHB, NCBP1, NCBP2, NCBP2L, NDC1, NMD3, NUP107, NUP133, NUP153, NUP155, NUP160, NUP188, NUP205, NUP210, NUP210L, NUP214, NUP37, NUP42, NUP50, NUP54, NUP58, NUP62, NUP85,
NUP88, NUP93, NUP98, NXF1, NXT1, NXT2, PABPC1, PABPC1L, PABPC3, PABPC4, PAIP1, PHAX, PNN, POM121, POM121B, POM121C, POP1, POP4, POP5, POP7, PRMT5, PYM1, RAE1, RANBP2, RANGAP1,
RNPS1, RPP14, RPP25, RPP30, RPP38, RPP40, SAP18, SEC13, SEH1L, SENP2, SNUPN, SRRM1, STRAP, SUMO1, SUMO2, SUMO3, TACC3, THOC1, THOC2, THOC5, THOC6, THOC7, TPR, TRNT1, UBE2I,
UPF1, UPF2, UPF3A, UPF3B, XPO1, XPO5
